Organism: Canis lupus familiaris
Source: Gene Ontology annotations
Aspect: biological process
Evidence codes: IEA electronic annotation; ISA sequence alignment

Genes annotated directly (2):
- KCNMA1 (potassium calcium-activated channel subfamily M alpha 1): involved in, IEA; ISA PMID:8973172
- SHANK3 (SH3 and multiple ankyrin repeat domains 3): involved in, IEA

GO term: negative regulation of cell volume
Any process that decreases cell volume.
Identifier: GO:0045794
Parent terms: is a cell volume homeostasis
